GO term: transcription elongation factor activity
Species: Candida albicans SC5314
Database: Gene Ontology annotations
Description: A molecular function that stimulates the elongation properties of the RNA polymerase during the elongation phase of transcription. A subclass of transcription elongation factors enable the transition from transcription initiation to elongation, while another class rescue stalled RNA polymerases.
Identifier: GO:0003711
Parent terms: is a transcription regulator activity
Aspect: molecular function
Evidence codes: IBA biological aspect of ancestor; IEA electronic annotation

Genes annotated directly (2):
- SPT5 (transcription elongation factor): enables, IEA
- CAALFM_C101860WA (transcription elongation factor DST1): enables, IBA
